Gene set: cardiac left ventricle morphogenesis
Species: Homo sapiens
Database: Harmonizome dataset GO Biological Process Annotations 2025
Description: The process in which the left cardiac ventricle is generated and organized. (Gene Ontology, GO_0003214)
Link: http://amigo.geneontology.org/amigo/term/GO:0003214
Set type: biological process
Association: gene-biological process associations from curated gene annotations
Measurement: association by literature curation

Genes (14):
NPY5R, NOTCH1, HAND1, HEY2, RBPJ, TBX5, CPE, GSK3A, RYR2, SMAD4, TGFBR2, NPY2R, FOXF1, SFRP2
